GO term: peroxisome
Species: Candida parapsilosis CDC317
Database: Gene Ontology annotations
Description: A small organelle enclosed by a single membrane, and found in most eukaryotic cells. Contains peroxidases and other enzymes involved in a variety of metabolic processes including free radical detoxification, lipid catabolism and biosynthesis, and hydrogen peroxide metabolism.
Identifier: GO:0005777
Parent terms: is a microbody
Child terms with annotated genes: peroxisomal membrane (2)
Aspect: cellular component
Evidence codes: IEA electronic annotation

Genes annotated directly: located in, IEA (8):
CPAR2_602440, CPAR2_807710, CPAR2_807720, PEX1, PEX13, PEX19, POX1-3, PXP2

Further genes annotated to more specific terms (2):
CPAR2_205480, CPAR2_703010
